Compounds and their targets, DrugCentral
Organism: Rhizobium meliloti

migalastat: Beta-galactosidase (lacZ; pKi 4.9; enzyme)
